AFAP1L1 (Homo sapiens): relations recorded in curated interaction databases

AFAP1L1 interacts with CTBP1 (IntAct) [PMID 31041561]; DDX3Y (BioGRID) [PMID 33961781]; DECR1 (BioGRID) [PMID 33961781]; FEM1B (BioGRID) [PMID 33961781]; GADD45G (IntAct/BioGRID) [PMID 25416956, 31515488, 32296183]; HSD17B1 (BioGRID) [PMID 33961781]; KDM4A (BioGRID) [PMID 33961781]; KLHDC2 (BioGRID) [PMID 33961781]; KLHL42 (BioGRID) [PMID 33961781]; PPIB (IntAct/BioGRID) [PMID 30021884]; PRNP (BioGRID) [PMID 36543142]; PTOV1 (BioGRID) [PMID 33961781]; TRIM25 (BioGRID) [PMID 29117863]; TRIP6 (IntAct/BioGRID) [PMID 17353931]; VIRMA (BioGRID) [PMID 29507755]; YWHAB (BioGRID) [PMID 33961781]; YWHAE (BioGRID) [PMID 33961781]; YWHAG (BioGRID) [PMID 33961781].